Gene set: NCI-H2196
Species: Homo sapiens
Database: Harmonizome dataset Klijn et al., Nat. Biotechnol., 2015 Cell Line Gene CNV Profiles
Description: disease: carcinoma; small cell lung cancer (lung primary) (Cell Line Ontology, CLO_0008063)
Set type: cell line
Association: gene-cell line associations by copy number variation of gene across cell lines
Measurement: copy number variation by microarray

High copy number (1639):
EPHB3, POLR2H, THPO, RSRC1, CHRD, SMCO1, FGF12, PPP2R3A, MSL2, PPP1R2, DGKG, TNK2-AS1, TNK2, ETV5, DOCK8, SMARCA2, AHSG, ZNG1A, WASHC1, DDX11L5, FAM138C, MIR1302-9, DOCK8-AS1, FOXD4, SDHAP1,
MGC2889, ATP13A4, HRG, FETUB, MB21D2, KANK1, RNF168, WDR53, FBXO45, OPA1-AS1, OPA1, PCCB, APOD, KCNV2, MAP3K13, EHHADH, EHHADH-AS1, NMRAL2P, MASP1, TRA2B, MIR548AQ, IGF2BP2, IGF2BP2-AS1, RTP2, LIPH,
TMEM41A, LOC100131635, RTP1, BCL6, SENP2, RPL39L, LOC100508227, VPS8, TFRC, RUBCN, LOC220729, BDH1, C3orf70, LOC100129516, SST, MAGEF1, LOC100505710, VLDLR, TBCCD1, CRYGS, DNAJB11, ATP13A5, PLAAT1, NRROS, MIR922,
MIR4797, DLG1, DLG1-AS1, IL1RAP, ACAP2, ADIPOQ-AS1, ADIPOQ, PUM3, LPP-AS2, FLJ42393, KNG1, SNORA81, SNORA4, RFC4, SNORA63, MIR1248, EIF4A2, SNORD2, ST6GAL1, LOC253573, RTP4, DPPA2P3, LOC647323, LPP, RARRES1,
LOC100287290, LOC648570, PLEKHA5, HES1, LOC100505902, SLCO1C1, TELO2, TTC39B, MIR28, PTX4, CEP19, LRCH3, FYTTD1, MELTF, MELTF-AS1, KDM4C, VLDLR-AS1, SHOX2, MRFAP1, P3H2, GLIS3, SCHIP1, MFSD1, TPRG1, SNAPC3,
IQCJ-SCHIP1, IQCJ, AEBP2, CLCN7, GFM1, TPRG1-AS2, PIGZ, SENP5, PAK2, NCBP2, RNU6-42P, NCBP2AS2, IL12A, PIGX, SMC4, MIR15B, TRIM59, MIR16-2, DRC9, IFT80, C3orf80, CCDC50, UTS2B, MIR3919, EMB,
EFNA5, LOC93622, PIEZO2, PSIP1, MIR101-2, RCL1, MIR944, SLC1A1, PLPP6, SPATA6L, SLCO1A2, CCDC171, DSERG1, RFX3, GLDC, RNU6-14P, LOC100506331, SLCO1B3, CER1, FREM1, TMEM207, SLCO1B1, CCNL1, UBXN7, LOC100129233,
PLGRKT, LXN, PDCD1LG2, KLF11, KPNA4, SCARNA7, MIR5186, PYROXD1, CD274, GLIS3-AS1, LINC00881, LINC00880, CDC37L1, VEPH1, CYS1, MRFAP1L1, BLOC1S4, S100P, IAPP, CLDN1, PTX3, SLC66A1LP, LOC389705, HCG25, IL33,
TPD52L3, TP63, MLF1, UHRF2, MLANA, RLN1, RIC1, PTPRD, RPL35A, ERMP1, RANBP6, MIR4665, GMNC, SNAR-I, CLDN16, BRD10, REV1, ZNF750, AK3, SLCO1B7, PYDC2, RRM2, MPDZ, LINC00583, TYRP1,
ESRP1, INSL6, NFIB, RLN2, LURAP1L, JAK2, EFCAB12, SNORA7B, MBD4, RPL32P3, FAM157A, TBCD, ZDHHC21, LOC100288748, MIR4261, LMLN, LINC01235, RING1, SLC39A7, MIR219A1, RXRB, HSD17B8, COL11A2, INSL4, DMRT2,
CHCHD6, ADCY5, FN3K, FN3KRP, TMEM160, ZC3H4, KIAA0232, PLXNA1, DPY19L4, AADACP1, PODXL2, MCM2, DNAJB8, TPRA1, DNAJB8-AS1, GATA2, MIR4445, ST8SIA1, AADACL2, EEFSEC, CAAP1, TMEM14C, LOC100506379, ABTB1, MIR4447,
EPHA6, NDUFAF8, BNC2, SLC38A10, RAB40B, TEPSIN, RPTOR, TMEM14B, MYLK, IFT122, SUCNR1, AADAC, H1-8, MYLK-AS1, RHO, BAIAP2-DT, DPPA4, LINC01205, DPPA2, ASMT, OGFOD3, MORC1, MORC1-AS1, PLXND1, LINC00488,
C3orf85, ABI3BP, HEXD-IT1, HEXD, CYBC1, ALYREF, ARHGDIA, ANAPC11, NPB, PCYT2, SIRT7, LOC100128105, MAFG, HACD2, LOC100132481, PPP1R27, GCGR, P4HB, SLC25A10, MCRIP1, MAFG-AS1, PYCR1, LOC151760, LINC00901, MIR4525,
H1-10, ENDOV, CNBP, ISY1, ISY1-RAB43, RAB43, OSTN, CCDC137, COPG1, CSF2RA, SOX5, MIR4730, NUP210P1, LINC00482, TMEM105, MRPL12, C3orf22, NECTIN3-AS1, NECTIN3, EPHB1, TFG, MIR920, FOXK2, LOC90246, ANKRD18DP,
IL3RA, MIR4740, LOC100507520, SLC25A6, LOC100130370, LGALS13, KALRN, WDR45B, CHMP6, ASMTL, NPTX1, ASMTL-AS1, CRLF2, HMCES, TXNRD3, TUSC7, NARF, NARF-IT1, HGS, ARL16, MIR4789, MYH15, NPLOC4, CHST13, RUVBL1,
H1-10-AS1, MYADML2, OXLD1, LOC100294362, GP9, PDE6G, RNF213, SENP7, OR5K4, RAB7A, NR1I2, CCDC14, UROC1, TMTC1, ARB2BP, PCNP, TRMT10C, CIP2A, MGLL, FAAP100, MIR5002, TOMM70, DZIP3, FSCN2, MEIOC,
CCDC43, UTS2R, NIT2, FZD2, BAIAP2, ZXDC, LINC01565, IMPG2, TEX19, OR5K3, PRR23E, BAHCC1, DCXR, LRRC45, RAC3, ASPSCR1, NOTUM, STRA13, ROPN1, PLCZ1, RFNG, GPS1, DUS1L, SEC61A1, EFCC1,
CAPZA3, OR5H2, CFAP92, KBTBD12, LOC100287852, LOC100132731, ACAD9, POGLUT1, TIMMDC1, LOC653712, CRYBG3, HHLA2, TMEM39A, ZPLD1, RPN1, LSAMP, RECQL, CMSS1, TMSB4Y, CD24, HSFY2, TTTY9A, ARHGAP31, FAM41AY2, HSFY1,
FAM224A, TTTY9B, XKRYP7, CDY2A, FAM41AY1, FAM224B, CDY2B, XKRY, ZBTB20-AS2, TSPAN10, CD80, IFT57, MIR4796, ADGRG7, GUCA1C, GSK3B, PDE3A, CFAP100, FILIP1L, CARD14, CD47, SLC26A11, DNAH17, CEP131, LOC339874,
NUDT16L2P, SEC22A, MIR3921, MIR198, COL8A1, SGSH, UTY, GYS2, GOLT1B, MIR548AB, ARL6, SPX, CPNE4, RIOX2, ACTG1, SRPRB, ZBTB11, ST3GAL6, FSTL1, GABRR3, NEK11, ST3GAL6-AS1, IGSF11-AS1, RETNLB, CANT1,
RNU6-26P, LGALS3BP, LINC00973, LNP1, DCBLD2, COL6A6, OR5K1, OR5K2, LOC644662, SLC41A3, ALDH1L1-AS2, QTGAL, ENGASE, USP9Y, CCDC40, TMEM45A, KLF15, C1QTNF1, C1QTNF1-AS1, DMRT3, CFAP91, DDX3Y, GAA, MIR1268B, CBLB,
LINC00882, BBX, NLGN4Y, PLA1A, IGSF11, USP36, MRPL3, SNORA58, EIF4A3, GPR156, ZBTB11-AS1, RPL24, NLGN4Y-AS1, METRNL, NUDT16, OR5H6, FLJ43681, LOC100505909, VCY, VCY1B, LRRC58, UPK1B, CFAP100-DT, TTTY15, GPR15,
TMCC1, CBX2, B4GALT4, ALDH1L1, OVCH1, C3orf36, CBX8, ADPRH, TEX55, PDIA5, TBC1D23, CLDND1, RAB6B, CBX4, LINC00879, DUBR, DMRT1, CDC50CP, TF, MIR5704, ALDH1L1-AS1, PDCL3P4, MIR4316, ZC2HC1C, CD7,
ACYP1, ALCAM, CSNK1D, SECTM1, MLH3, COX17, TIMP2, LDHB, POPDC2, PGF, TBC1D16, CYTH1, CLSTN2, ENPP7, CEP97, COL6A5, ITGB5, LMTK1, PIK3R4, CCDC54, ROPN1B, SEMA5B, PVALEF, SAE1, NXPE3,
LSAMP-AS1, LOC100507494, FBXO40, CEP295NL, BOC, MIR1250, HCLS1, FASN, UMPS, FLJ45079, EIF2B2, LOC100506393, CPOX, SLCO2A1, MIR338, MIR657, MIR3065, SPICE1, KLHL42, NEK9, MIR544B, CLCN2, CFAP44, CD96, CFAP44-AS1,
POLQ, PTHLH, CASR, OR5AC2, MIR3186, SIDT1, PGS1, SEPTIN9, TRAT1, GOLGB1, CD86, SPSB4, TRIM42, LINC01210, SOX14, MCUB, SETP20, DZIP1L, A4GNT, TMCC1-DT, OR5H1, OR5H14, ARGFX, PARP14, MGC24103,
NFKBIZ, NDUFB4, MANSC4, BTLA, SLC35A5, ATG3, CCDC80, CDV3, SMCO2, LINC00635, CSTA, PARP15, CCDC57, LINC00636, ZBED2, CFI, CASP6, ATP2C1, PLA2G12A, MIR4446, ASTE1, CCDC191, ELOVL6, ZDHHC23, MIR4739,
LINC02078, HSPBAP1, FOXL2NB, FOXL2, USF3, DNAJC13, CDK3, MIX23, MRPS35, REP15, TEN1-CDK3, TEN1, ILDR1, GTF2E1, RABL3, EVPL, PLCXD2, FAM162A, PARP9, LRIT3, HGD, WDR5B, KPNA1, LOC100132174, OR5H15,
TOPBP1, GTPBP8, SLC16A3, EGF, RRH, ABCC9, KCNJ8, GAR1, DTX3L, PRR23A, PRR23B, PRR23C, ETNK1, ITGB4, ZIC4, NSUN3, CD200R1, FBF1, MRPL38, L3MBTL4, CMAS, CLDN18, WBP2, TRIM47, FAM86JP,
MUC13, PROS1, SRP68, UNC13D, BPESC1, SPA17, ACKR4, QTRT2, ACAD11, PHLDB2, RMP64, ACOX1, GRAMD1C, NAA50, EXOC7, GALR2, ZACN, MRAS, ARL13B, STX19, IQCB1, EAF2, ALG1L1P, ALG1L2, NME9,
DHFR2, ESYT3, ARVP6125, LOC152225, RNF157-AS1, GPATCH8, ZIC1, ERGIC2, LOC100507210, FOXJ1, MIR567, TNRC6C, TRIM65, MIMS1, RNMT, ARMC8, TMEM108, C3orf52, GCSAM, DRD3, NPHP3-AS1, ZNF80, TRH, NPHP3-ACAD11, LAMA1,
LDLRAD4, UNK, DBR1, LOC440982, STXBP5L, UBA5, BFSP2, NPHP3, MIR4526, PTPRM, C2CD5, SLC15A2, MIR5682, ATP6V1A, RNU6-35P, SLC25A36, COL6A4P2, LOC100507351, PXYLP1, CD200R1L, NMNAT3, LRRC30, TMPRSS7, PPFIBP1, SLC49A4,
RNF157, LOC100129297, PIK3CB, SEC14L1, GAP43, TMC6, FAM86HP, COPB2, LOC100129550, MRPS22, RBP2, DIPK2A, CD200, MC5R, LOC100507291, XXYLT1, RBP1, SLC9C1, AMOTL2, MC2R, HEG1, GALK1, EPB41L3, MIR3976HG, LINC00668,
RYK, PISRT1, MIR4738, H3-3B, AANAT, RHBDF2, KY, TIGIT, UBE2O, SPHK1, MIR3137, LOC256374, FAIM, ARHGAP28, OSBPL11, TMEM200C, SNX4, FAR2, LOC100506578, LINC01387, LOC100506606, MIR3976, ZNF148, ABHD10, IL20RB,
CEP70, ZBTB20-AS1, ZBTB20, ZNF519, ZBTB38, CNOT2, AKAIN1, MIR636, SRSF2, MFSD11, JMJD6, METTL23, MXRA7, NAPG, TAGLN3, STAG1, APCDD1, DMAC1, LDLRAD4-AS1, MIR548I1, CEP63, ALG3, GNAL, ECE2, CAMK2N2,
AP2M1, ABCF3, SLC35G4, SLC12A8, SNORD1A, SNORD1B, SNHG16, ST6GALNAC2, ZBTB14, LINC00667, LINC00526, MIR4317, PRPSAP1, MIR1224, ACP3, VWA5B2, ST6GALNAC1, MGAT5B, PSMD2, PLAA, ANAPC13, MIR4788, SNORD1C, PRCD, SOCS3,
MIR5190, SSPN, SYNGR2, AFMID, BIRC5, IL40, TMC8, CEP192, MIR5092, SNORD66, EIF4G1, QRICH2, UBALD2, SLC9A9, TK1, AFG3L2, CCT2, MIR3913-2, MIR3913-1, FRS2, CHMP1B, AGTR1, LINC00477, NAALADL2-AS3, C12orf71,
MIR568, BEST3, CCDC91, LRRC10, DVL3, SLC35G2, PRELID3A, NCK1, CYGB, VAPA, ITPR2, NAALADL2, RAB31, FAM131A, BHLHE41, RASSF8, CPM, RBFOX3, LOC729915, LOC100507461, RASSF8-AS1, SEH1L, MED21, BMAL2, TXNDC2,
IMPA2, TMEM235, TUBB6, SNHG20, SCARNA16, LINC02909, FGFR1OP2, TM7SF3, C18orf61, CPSF6, LOC100192426, MIR1279, TYMS, MPPE1, STK38L, DIO2, ANKRD20A5P, MYRFL, SPIRE1, LMNTD1, ENOSF1, RAB3IP, GACAT2, DIO2-AS1, LRRC15,
ANKRD62, INTS13, SDHDP1, CIDEA, LYZ, BCAT1, PLSCR4, PSMG2, EIF2B5, CEP76, ROCK1P1, GPR87, TYMSOS, RAB12, PLOD2, NLGN1, DHX36, YEATS4, MIR4302, ARHGEF26, KLHL6, LOC646730, MTCL1, PTPN2, RASA2,
PPP4R1, KCNMB4, CPB1, P2RY13, LOC645177, GYG1, YEATS2, RNF7, MAP6D1, IRAG2, GRK7, HLTF, PAQR9, ATP1B3, CPN2, RALBP1, LOC100289361, P2RY14, PTPRB, LOC100507389, ANKRD12, PCOLCE2, P2RY1, NDUFV2, PARL,
GK5, PLSCR1, SLC9A9-AS1, TFDP2, KLHL24, CHST2, P2RY12, LOC100507330, TMEM44, U2SURP, USP14, PLSCR2, CPA3, MUC4, TRPC1, GP5, GPR171, LOC440981, CETN1, TMEM44-AS1, MIR4448, PLS1, SDHAP2, TWSG1, LINC00887,
HLTF-AS1, DNAI7, IGSF10, ATR, ABCC5, GPR149, NMD3, THOC1, XRN1, HTR3D, CLUL1, YES1, COLEC12, TM4SF19, B3GNT5, KCNAB1-AS2, TM4SF19-DYNLT2B, KCNAB1, CCDC154, DLGAP1, KRAS, ARHGEF26-AS1, HTR3E, SETD7, CYP4F35P,
SLC51A, DLGAP1-AS5, HTR3C, ABCC5-AS1, LINC00885, ZDHHC19, MCF2L2, ETFRF1, B3GALNT1, PPM1L, DYNLT2B, PLSCR5, LINC00470, PCYT1A, DLGAP1-AS3, GMPS, SPTSSB, LSG1, MYOM1, HPS3, DLGAP1-AS2, DLGAP1-AS1, RAP2B, PTPRR, MIR570,
SERP1, ADCYAP1, LPIN2, MIR570HG, MGST2, KCNAB1-AS1, LOC727896, MME, CP, TGIF1, LOC100505592, LOC100507391, BCHE, FAM43A, LOC100505920, ANKUB1, WWTR1, SPAG4, FER1L4, PDSS2, TM4SF4, OTOL1, LAMP3, PFN2, LOC646903,
RNF13, SIAE, MYL12A, CCDC39, ATP13A3-DT, WWTR1-AS1, SLC33A1, PLCH1, ERGIC3, LOC100507033, DNAJC19, MYL12B, FXR1, TMEM183BP, EMILIN2, MISO1, NSMAF, MDM2, COMMD2, ATP13A3, MBNL1, MAK, TMEM14EP, CPNE1, SNHG33,
CEP250, C20orf173, SOX2, SDCBP, RBM12, NFS1, LINC02877, TBL1XR1, MCCC1, CLDN11, LCORL, SLITRK3, MUC20, TTC14, MIR1289-1, SOX2-OT, SI, SMCHD1, TTTY14, RBM39, FNDC3B, UBXN2B, SEC62, LOC100128164, ROMO1,
LOC100507537, NCAPG, WDR49, TOX, MBNL1-AS1, FLJ46066, TSC22D2, LINC01192, LOC100505609, ZBBX, EIF5B, TM4SF1, TIPARP-AS1, ARL14, METTL4, GDF5, CYP7A1, SAMD7, SERPINI2, TM4SF18, MED12L, NORAD, LINC00886, GPR160, PDCD10,
SSR3, GDF5-AS1, TIPARP, PA2G4P4, CTBP1-DT, FAM184B, SKIL, NDC80, LOC100130872, LRRIQ4, LINC00578, LRRC31, PHF20, MAEA, MIR1263, C1QTNF3, CTBP1, CNBD2, LOC100133461, PRKCI, LDB2, ZNF639, TSG1, CTBP1-AS, MIR569,
DCAF16, MIR378D1, ZDHHC18, MFN1, PIGV, DCUN1D1, SLC2A2, GNB4, MIR4275, MYNN, SLC9A1, CBX3P2, BAGE, LRRC34, SFN, GPN2, MMP24, SLIT2-IT1, ARID1A, MED28, SCAND1, EIF6, SACK1C, PIK3CA, TERC,
ACTRT3, PHC3, ZBED11, AFAP1-AS1, BAGE4, BAGE5, BAGE2, BAGE3, LINC01085, C4orf50, FGFBP1, BST1, KCNMB3, SLC7A14, CRMP1, ZMAT3, EPHA7, USP13, UQCC1, SERPINI1, USP17L30, LOC100288392, USP17L21, USP17L28, USP17L22,
USP17L20, LOC650293, USP17L5, USP17L29, USP17L26, USP17L27, USP17L24, USP17L25, HMX1, USP17L19, USP17L17, USP17L15, USP17L13, USP17L12, USP17L11, USP17L10, USP17L18, FAM90A26, USP17L9P, USP17L6P, GPATCH3, CD38, LAP3, GABRG1, FBXL5,
FGFBP2, ATP11B, LOC391636, TNIK, TADA2B, GRPEL1, RAB28, NKX3-2, LINC01097, CC2D2A, TBC1D14, LOC100505912, LINC01096, TAPT1-AS1, SLIT2, PEX5L, NR0B2, NDUFB5, TRNP1, OSTCP2, KDF1, TENT5B, WFS1, NUDC, PROCR,
CPEB2, SCARNA1, MECOM, HSP90AB2P, GOLIM4, UVSSA, LEKR1, PEX5L-AS2, PROM1, LOC100129931, CFAP184, DRD5, RGS12, JAKMIP1, ACOX3, SLC2A9, AFAP1, HGFAC, PLD1, TAPT1, ADGRA3, CLRN2, CPEB2-DT, QDPR, TRMT44,
MRPL47, KCNIP4, CPZ, PPP1R8, EVC, ACTL6A, GBA3, WDTC1, MIR218-1, LOC285484, LRPAP1, DOK7, TMED11P, FLJ35816, SPON2, RPA2, RPL22L1, COX7B2, DENND1A, PSAPL1, ZNF595, BOD1L1, RANBP3L, THEMIS2, FCN3,
EVC2, GPR78, MIR5091, GAK, ZNF518B, MIR548I2, ZNF718, SLC34A2, PPP2R2C, ELAVL2, PSPH, ADRA2C, SNORA15, EIF5A2, GRIK2, LOC389199, WDR1, CCT6A, SMPDL3B, RNF212, CNKSR1, CATSPER4, ZNF593, TMEM175, LINC00955,
STIM2, MIR3138, ZNF876P, MAP3K6, SUMF2, STK32B, CD164L2, FAM86EP, TBC1D19, CLNK, MSANTD1, KCNIP4-IT1, ZNF732, GABRA2, CDKN2B-AS1, LINC01587, LRRC77P, HTT, DGKQ, CCDC149, SEL1L3, XKR8, FAM76A, STX12, MIR2113,
ARHGAP8, C1QTNF7, SYTL1, SMIM20, SGTA, MIR571, DHX15, MIR573, MIR4643, ZNF141, TMEM212, MIR4274, NOP14-AS1, FAM110D, SLC75A1, SLC39A3, NOP14, NIPSNAP2, MIR4798, PHKG1, FLJ36777, SORCS2, CPLX1, PIGG, MIR572,
ABCA11P, ZNF721, IDUA, SLC26A1, FGFRL1, GRK4, EGFEM1P, GPR3, LOC100129917, MIR95, CDKN2A, CCKAR, ARAP2, RHD, GABRA4, CDKN2B, MIR1976, ABLIM2, PCGF3, STX18-AS1, THOP1, PCDH7, SHISAL1, HTT-AS, PRR5-ARHGAP8,
EFCAB6, PDE6B, PPARGC1A, CEP85, NSD2, HTRA3, MIR4449, SNORA26, DANCR, MPPED1, ANAPC4, ATP5ME, MRPS17, MYL5, IFI6, PACRGL, RPS6KA1, SEPSECS-DT, EFCAB6-AS1, PTAFR, SOD3, MMS22L, TMEM222, DIRAS1, PDIK1L,
SPATA16, HMGN2, SLC49A3, RNU6-48P, LOC644961, SLC30A9, SEPSECS, DCAF4L1, WASF2, ZNF713, PI4K2B, GTSE1, CRIPAK, CDKN2A-AS1, DNAJC8, SH3BGRL3, ADD1, TMPRSS9, LGI2, LOC100507054, RBPJ, ATP5IF1, UBXN11, TRMU, USP46-DT,
USP46, CDH19, STX18, SH3TC1, SULT4A1, ZBTB49, BEND4, NSG1, DHDDS, LOC100506422, MACO1, TIMM13, CROCC, TMEM33, KCTD8, SELENON, ZCCHC4, IFT140, SCARNA22, ATCAY, MXD4, MIR4800, HAUS3, GRXCR1, LIN28A,
LETM1, MAN2B2, CYTL1, CFAP99, FAM53A, RTL6, LYAR, SLC30A2, MANEA, MIR551B, HS3ST1, CACTIN, RHCE, EXTL1, RCC1, TMEM128, SNORA73B, GIPC3, TBXA2R, ASCC3, EDEM2, ZBTB40, CD99, PGM2, ATP9B,
PRDM16, TRIM63, CACTIN-AS1, ATP8A1, SHISA3, MIR637, DAPK3, LMNB2, ZFYVE28, NMRK2, DOT1L, CTDP1, GNPDA2, GUF1, MIR4251, GTSE1-DT, OTOP1, DCUN1D4, LDLRAP1, BEND3, RSRP1, MSX1, LOC646471, MTFR1L, FAM193A,
FUT9, SYF2, PHACTR4, YIPF7, HSPG2, HMG20B, NELFA, MIR943, LRRC66, PGCKA1, ZFR2, NFATC1, SH3BP2, SGCB, SPATA18, TNIP2, CD52, SPPL2B, MAP2K2, SNORA73A, PARVG, SNHG3, DTHD1, PLK5, EFNA2,
RNF4, N4BP2, SNORD37, EEF2, PIP5K1C, LOC100506827, TMEM50A, EIF1AY, TTTY10, PAFAH2, LOC344967, RPS4Y2, LOC389607, APC2
